Transcription factor: MBD1 (methyl-CpG binding domain protein 1)
Species: Homo sapiens
Database: ChEA3, ARCHS4 co-expression library
Content: the 300 genes whose expression follows the factor's most closely across public RNA-seq samples

Co-expressed genes (300):
LENG8, FBRS, TMEM259, PPP6R1, GRK2, KLF13, ARHGEF2, ASB17, FATE1, MYO9B, PPP1R9B, CIC, TYK2, RAB35, DNM2, SBF1, RAPGEF1, KDM5C, UPF1, ARHGEF1, ZMIZ2, MLLT6, CSK, SNRNP70, STAT6,
SF1, ATXN7L3, MINK1, SUN2, PPP1R12C, EHBP1L1, U2AF2, CSNK1G2, ANAPC2, PRRC2A, PTK2B, SRRM2, CPSF7, MKNK2, MOGS, SBNO2, REXO1, ACIN1, TP53TG3C, PBX2, SH3BP1, ZBTB7B, KMT2B, SOX30, PNPLA6,
WDTC1, TAOK2, CLASRP, PPP1R18, CARMIL2, DCAF15, ISY1-RAB43, GNAI2, PLEKHM2, MEF2D, ELF4, KMT2D, PITPNM1, SREBF2, GAK, TLE5, SH3BP5L, KHNYN, NBEAL2, ANKRD20A10P, PKN1, ARHGEF18, ARAP1, SMG5, ZNF865,
CHPF2, SYMPK, SUPT6H, CMTR1, USP19, ATXN2L, FMNL1, NEURL4, EML3, CLCN7, INPPL1, XAB2, GIGYF1, OGFR, RAVER1, BAG6, CYTH1, ZSWIM8, SMCR8, SZRD1, PCNX3, UBTF, DENND4B, ARHGDIA, CCAR2,
KCNAB2, NFKB2, MYH9, NOP9, MAPK8IP3, GMIP, POM121, PRKCSH, SART1, KDM2A, HDAC7, ARHGAP4, NUP188, TMC6, ATP13A1, SEPTIN9, ARHGAP45, HNRNPUL1, GRK6, TLN1, ERF, MTA2, LDB1, TRIM25, ARHGAP30,
ABHD17A, WDR81, CRTC2, ZNF598, MSN, ZDHHC5, CHD3, GNB2, MYO1G, PHRF1, NUCB1, PTPN6, PKD1P1, MARK2, DGKZ, HNRNPL, INTS1, SEC16A, ZNF646, JADE2, NDOR1, MAPKAPK2, SF3A1, ABCA7, ANXA6,
TMC8, PRR12, CAPN15, MAP7D1, INO80E, SRCAP, PACS1, MAN2B1, ENGASE, IGHD1-1, IGHD1-14, IGHD1-20, IGHD1-26, IGHD1-7, IGHD1OR15-1A, IGHD1OR15-1B, IGHD2-21, IGHD4-11, IGHD4-17, IGHD4-23, IGHD4-4, IGHD4OR15-4A, IGHD4OR15-4B, IGHD5-12, IGHD5-18,
IGHD5-24, IGHD5-5, IGHD5OR15-5A, IGHD5OR15-5B, IGHD6-13, IGHD6-19, IGHD6-25, IGHD6-6, IGHD7-27, IGHVIII-22-2, TRBD1, TRDD1, TRDD2, TRDD3, NMTRS-TGA3-1, ELOCP4, TRIM60P10Y, STK11, LRCH4, IGHD3OR15-3A, IGHD3OR15-3B, TSPY21P, KRTAP5-14P, NUP210, TUBGCP6,
ELOCP13, TNIP1, CCDC88B, HNRNPUL2-BSCL2, SIPA1, YWHAEP2, WDR1, LRP10, AKNA, TSPY16P, MTND3P3, TNFRSF14, HLA-A, LMF2, PFKL, ZC3H7B, CORO1A, HDAC10, IGHD2OR15-2A, IGHD2OR15-2B, ELOCP9, TAP2, TGFB1, SKIC2, FAM53B,
XPO6, SRRT, SCAF1, CHD8, LCP1, FBRSL1, SF3A2, PARP10, FAM193B, FLII, CDY8P, DNAJC5, CHERP, AKAP17A, MED25, RXRB, TCIRG1, IL4R, STRN4, APH1A, RPS6KA1, RASAL3, NELFB, VASP, NADK,
PTPN23, RAB5C, PIK3CD, MBD2, SETD1B, TBC1D9B, MED15, ATP2A3, DOT1L, MTND3P20, CPSF1, WAS, WDR82, HIRA, MOB3A, TEPSIN, MCL1, FNBP1, ANKRD52, GGA3, TFE3, DOK3, DOCK2, CXXC1, CTDP1,
EFHD2, SDF4, KLF16, SLC38A10, STK10, EEF2, CABIN1, CLUH, ZBTB4, MAP3K11, CSNK1D, ARFGAP1, RNF44, ZFC3H1, NOP53, EHD1, RHOT2, PIEZO1, PSD4, DAZAP1, HCFC1, GNB1, EDC4, CHMP4B, GLYR1
